cation:chloride symporter activity (GO:0015377)
Danio rerio, FishEnrichr library GO Molecular Function 2018

Set type: genes annotated to a Gene Ontology molecular function

Genes (13):
- slc12a4 (solute carrier family 12 member 4)
- slc12a7a (solute carrier family 12 member 7a)
- zgc:153039 (zgc:153039)
- slc12a9 (solute carrier family 12 member 9)
- slc12a5b (solute carrier family 12 member 5b)
- si:cabz01102082
- slc12a10
- slc12a3 (solute carrier family 12 member 3)
- slc12a7b (solute carrier family 12 member 7b)
- slc12a2 (solute carrier family 12 member 2)
- slc12a1 (solute carrier family 12 member 1)
- slc12a8 (solute carrier family 12 member 8)
- si:cabz01090193
